GO term: response to iron(III) ion
Species: Mus musculus
Database: Gene Ontology annotations
Description: Any process that results in a change in state or activity of a cell or an organism (in terms of movement, secretion, enzyme production, gene expression, etc.) as a result of an iron(III) ion stimulus.
Identifier: GO:0010041
Synonyms: response to iron(III)
Parent terms: is a response to iron ion
Child terms with annotated genes: cellular response to iron(III) ion (3)
Aspect: biological process
Evidence codes: IEA electronic annotation; ISO sequence orthology

Genes annotated directly (2):
- Ireb2 (iron responsive element binding protein 2): involved in, ISO
- Cyp1a1 (cytochrome P450, family 1, subfamily a, polypeptide 1): involved in, IEA

Further genes annotated to more specific terms (2):
- B2m (beta-2 microglobulin)
- Ccnb1 (cyclin B1)
